# TFEC (transcription factor EC)

Organism: Homo sapiens
Source: ChEA3 tissue library, heart
Content: genes co-expressed with the factor in samples of this tissue

Co-expressed genes (300):
FAM124B, HSPA8P16, LRRC70, FREM3, AC073109.2, GLCE, THSD7A, TAS2R10, IMPG2, ALDH1A1, RPS23P8, AC007790.4, SUMO2P1, CYCSP45, BMX, HHIP, RPL21P28, HNRNPA1P10, TNFSF18, ZNF962P, RP11-111F16.2, MTND4P23, RPL7P18, ADGRL4, RPL21P120,
RP11-426K3.1, IL6STP1, CYLC2, HMGB3P10, MTCYBP32, RP11-460N11.2, HNRNPA3P10, RP11-106E7.1, SNRPEP6, RP13-210D15.8, CTC-451P13.1, ZNF355P, MECOM, RP11-340I6.6, RPL12P2, AC083862.6, RPL9P32, BCAP31P1, MTCO2P15, THAP12P3, AC015688.3, RP1-169K13.3, RP11-447H19.3, CD93, MTCO1P40,
GOLGA6L2, RPL17P33, RPL17P43, RPL29P11, RP11-84H6.1, PRB1, RP11-92K2.2, TM4SF18, RPEP1, FOSL1P1, HNRNPA1P63, OR7E128P, RPS26P47, MTND1P36, RHOJ, TMCC3, AC083873.4, RP5-1053E7.3, AC108868.3, CXADRP2, SERBP1P1, MYCT1, TNRC18P1, MTCO1P24, CACYBPP2,
GS1-257G1.1, SPATA2P1, EIF4EP2, RP4-775C13.1, HSPD1P10, HNRNPA1P42, MTND5P25, DPRXP1, APOOP5, RP4-814D15.2, MTATP6P15, RPSAP45, IMPG1, HNRNPA3P11, NHP2P2, VPS35P1, RP11-777J24.1, BLZF2P, SCOCP1, RP11-512F24.1, RPL17P44, R3HDM2P1, RP11-38C17.1, AC006355.3, RP11-558O12.1,
SETP4, ARB2BP, ADGRG4, RP11-36C20.1, LPCAT2, ST13P19, PPIAP11, PSMC1P2, CAV1, CFAP126, WDR82P1, NPM1P48, RPS3AP6, GAPDHP59, RP11-173A8.2, NPM1P5, CALCRL, HAUS6P3, RP11-751L19.1, DDX18P5, RP11-305B6.1, RP11-157L3.11, ERVFRD-3, RP11-775J23.2, RP11-548K12.1,
RPL5P9, AC009487.6, OR4A7P, RPL5P3, HNRNPA1P50, RP11-367G18.2, RP11-19G24.1, MTCYBP3, POM121L14P, TAS2R20, PRAMEF1, RP11-90H3.1, MUC15, PECAM1, HNRNPA1P25, RPL9P7, FTH1P3, TAS2R9, RPL15P20, TM6SF1, LL0XNC01-39B3.1, TMX2-CTNND1, FAM180B, RP11-140L24.4, RPS3AP40,
BNIP3P4, MTND4P16, RP11-134K13.2, AC078899.1, GAPDHP70, YBX1P4, METTL15P3, GRAMD1C, RP11-700P18.1, AP000281.1, RPL7P44, NR5A2, ERG, HMGB1P44, SULT1E1, RP11-206F17.2, RP4-591B8.2, ZNF705G, RPSAP55, PIK3CG, MTND2P26, EIF1AXP1, RPL3P10, RP11-18M17.1, EMCN,
RP11-170N16.2, ESM1, RPL26P19, ZBTB8OSP1, AL135787.1, SEPTIN14P12, NXPE4, L34079.2, HTR5BP, AC020983.5, RP11-136F16.2, RP11-241J12.3, TAS2R14, AC092881.1, MC2R, RP11-57B24.1, HNRNPA3P12, EEF1A1P19, RP1-232L22__B.1, EEF1A1P22, OLA1P1, OR4A1P, RPL23AP95, MAP2, YTHDC2,
ADGRF5P1, STYK1, RP11-192M23.1, CBX3P1, RP11-54I5.1, RP11-1109M24.14, PLA2G7, AC104297.1, CHTF8P1, KCTD9P5, ADAM1A, RP11-631M21.7, AC107982.4, HNRNPA1P67, RHEBP2, MTND5P14, HSP90B2P, CAP1P2, RP11-307L3.2, DCAF13P3, ATP1B3P1, SETP22, PPP1R16B, HOXB13, NOL8P1,
GS1-44D20.1, EEF1A1P3, RP11-754I20.3, RP11-488L18.1, CARD16, SUMO1P3, RP5-933K21.2, PRB4, TNP2, GAPDHP73, RP11-183G22.1, HSPA8P19, RPS3AP5, KRT8P18, RP11-318A15.7, MTND4P13, AC002310.17, HSPD1P16, VDAC1P11, CTD-3092A11.3, C11orf65, RP11-409C19.2, RP11-778J16.2, PPIAP6, FAM169BP,
RP11-701I24.1, RP11-819M15.1, RP11-3D23.1, XPOTP1, RP11-1134I14.2, MTCO1P15, RP11-20I23.1, RP11-262M14.2, PLEKHG7, SLC12A2, L3MBTL3, MTND6P2, RP11-445J14.1, RPL7AP6, RPS27AP1, RP11-548K12.10, SPMIP3, FNTAP2, AP000275.65, RPL12P44, EIF4BP8, CTD-2192J16.15, RP11-478C1.8, OR52B6, UPF3AP1,
C1GALT1P2, LIPF, YWHAZP5, APLN, RP11-529G21.3, RAC1P2, YWHABP2, ZBTB8OSP2, RP11-342F17.1, EIF5P1, MTND4P26, CD9, RP11-451F14.1, ZSCAN31, MAPRE1P1, KCNMB3P1, RPL23AP35, CYRIA, SEPTIN4, RPL12P42, RP11-114F3.2, AC003080.4, UTRN, RPS17P1, OR2BH1P
